Organism: Xenopus tropicalis
Source: Alliance of Genome Resources disease annotations
Evidence codes: IEA electronic annotation

Associated genes (1):
- agrn (agrin): implicated via orthology, IEA based on AGRN (Hsa), Agrn (Mmu)

Disease: congenital myasthenic syndrome 8
A congenital myasthenic syndrome characterized by autosomal recessive inheritance of prominent defects of both the pre- and postsynaptic regions and muscle weakness that has material basis in homozygous or compound heterozygous mutation in the AGRN gene on chromosome 1p.
Identifier: DOID:0110657
Synonyms: CMS8; CMSPPD; congenital myasthenic syndrome 8 with pre- and postsynaptic defects; congenital myasthenic syndrome due to agrin deficiency; congenital myasthenic syndrome, with pre- and postsynaptic defects
Parent terms: is a autosomal recessive disease; is a congenital myasthenic syndrome
